Newfoundland cone-rod dystrophy
Xenopus tropicalis, Alliance of Genome Resources disease annotations

A cone-rod dystrophy that has material basis in homozygous or compound heterozygous mutation in the RLBP1 gene on chromosome 15q26.

Identifier: DOID:0111015
Synonyms: NFRCD
Parent terms: is a cone-rod dystrophy; is a retinitis pigmentosa
Evidence codes: IEA electronic annotation

Associated genes (1):
- rlbp1 (retinaldehyde binding protein 1): implicated via orthology, IEA based on RLBP1 (Hsa), rlbp1a (Dre)
